Organism: Bos taurus
Source: Gene Ontology annotations
Aspect: biological process
Evidence codes: IEA electronic annotation

Genes annotated directly (1):
- PLCG2 (phospholipase C gamma 2): involved in, IEA

GO term: response to yeast
Any process that results in a change in state or activity of a cell or an organism (in terms of movement, secretion, enzyme production, gene expression, etc.) as a result of a stimulus from a yeast species.
Identifier: GO:0001878
Parent terms: is a response to fungus
